ARID3A K562 HG19
Homo sapiens, ChEA3, ENCODE ChIP-seq library

Content: genes bound by the factor in one ENCODE ChIP-seq experiment

Putative targets (1857):
APEH, FOXL2, NF1, GNB1L, ZNF384, ZNF837, SMG8, RICTOR, CDCA2, NR1D1, CALR, GTF3C5, ALG13, PHLDA1, MYLK-AS1, MED8, CIAO3, MS4A3, HDDC3, OGFOD2, TYW3, AP4E1, JPT1, TNFRSF10B, ZNF519,
HSF2BP, AFMID, KLHL11, PIAS3, PDE8A, CAPNS1, PIGM, RAB40B, S100PBP, RRN3, CXCR1, MAP3K5, HMGB2, PPIF, ZNRF2P2, DYNC2I1, ZBTB33, CFL1P1, BRF2, STARD7, KLHDC8B, MAPKBP1, ZNF776, RAB5C, XYLB,
TMEM217, IFT80, TUBGCP3, POC5, TSHZ1, RPL18A, TRAPPC6B, CAB39L, NCBP2, ZCWPW1, RCC1L, LUC7L, ZNF701, USP4, BRD3OS, TRMT1L, MRPL34, TCEAL8, UBE2D2, HINFP, PKIG, ZMYM2, PKLR, INTS9, TBCC,
C2CD5, IFT38, SLC46A3, ZBTB14, ZNF786, ABHD3, API5, RNF8, ELOF1, ZNF616, KPNA1, ELAC1, GEMIN6, NHP2, POFUT4, CDKN2C, MIR4645, ARL1, DEPDC1B, NEURL2, HPS4, STAG2, FNIP1, DHX9, HIPK1,
RPL6, POLR3B, PWP2, EIF5, ERCC5, FBXW2, ZNF593, MAP3K11, ACTR5, RGS5, HES6, ZNF431, DFFB, ZFHX2, SNHG15, COG2, MTHFD2, SPOP, IGF1, EXOSC3, HES4, COL6A5, XAB2, KLF10, TMEM101,
WDPCP, DUSP28, PLOD1, CCDC148, DANCR, GCC1, MESD, CCAR2, CD226, AURKAIP1, CCDC83, SIPA1L3, SMCR8, HSPA9, MIR4442, MIR1307, UPF1, WDR13, WDR55, JMJD1C, ZNF148, RPL11, TIMM10B, OAF, ATP5PD,
DSC2, AAK1, PRPSAP1, UBL5, COA5, PPIG, L3MBTL2, CUL9, ERLEC1, ANGEL2, MIR658, H2AC15, MTX2, ZFAND5, AVL9, DHX37, MCTS1, VCP, YWHAH, MZT1, DRG1, NUP62CL, MOB2, RBM4, PFDN4,
RILP, MRPS15, RETSAT, RPL38, SLC7A5, TMEM52, TRPT1, DELE1, TPI1P2, HFM1, TFR2, RING1, CLEC16A, PNRC1, LRRC46, BCL2L1, ELMOD2, UVRAG, STX8, UNC45A, HADHB, SNRPD2, PAIP2, HAUS8, ECE2,
ZSCAN30, TEX261, NOLC1, RPP14, BUD23, ACCS, PHETA1, PLAUR, SNX5, PCSK9, SIRT4, ZNF436, EEF1B2, AK9, GTSF1, IPPK, ECI1, UGP2, TTC5, ELOVL7, RRP8, ZNF267, ATL3, RWDD2B, PYCR2,
WASHC5, MRPL55, HOXB4, MTHFR, FKBP15, ALKBH7, TMX4, YTHDC1, CHIC2, MAP2K5, FYN, JAGN1, IRF9, IFT56, MFAP1, MXD3, NCOA3, OGFOD1, CD58, METTL2B, IFITM1, SNRNP40, CETN2, MFN1, MEPCE,
RSRC2, POLQ, ILK, PIGC, CSE1L, TMED8, DHX38, DNAJB12, VPS37A, SCARNA2, RIOK1, ZNF572, MRPL21, ANXA6, SNORD45C, ZNF410, TIMMDC1, THUMPD1, PDS5B, KBTBD4, TEX9, SNORA17A, OTULIN, TM2D1, ANKRD54,
FARP2, CCNC, TRAPPC12, SS18L2, F11R, SLC25A4, STIL, RPL22L1, OSBPL9, PMPCB, GCC2, VTRNA1-2, COPS4, FAHD1, SAAL1, BAG3, CD33, EIF6, RMND1, TOMM20, B3GLCT, ALKBH3, SCFD2, DOHH, RPS19,
DRC9, MMACHC, SLC9A8, PRMT7, PRPF3, RIPK2, MAP3K8, DDX1, ZSCAN12, CCDC85C, SCAMP1, CAB39, TTLL1, CYTH2, ZNF281, MDM4, LNPK, TRIP6, TSC1, RAD9B, EAF2, COX6B1, SNHG12, DLGAP1-AS1, NMRAL2P,
SOCS2, RNF4, DDIT4, COPS9, ZNF23, NKAP, ZSWIM3, VTRNA2-1, NDUFV3, TUBAL3, SRP14, RBP5, PSMC1, AKAP17A, CASZ1, NAGLU, EHD1, SNAP23, MIER3, MYO18A, GINS2, HNRNPAB, CTIF, AMZ2, AGK,
KLHL17, GOT1, MICALL2, DEPTOR, PLEKHM3, EXOC1, TPRKB, PLEKHA3, KIAA1191, DYNLL1, LAPTM4A, TM7SF3, CWF19L2, PCDH9, COX7C, RNF216, BCS1L, HBD, ATP6AP1, NHLRC4, RFESD, WWOX, RBAK, NBR2, PPP2CB,
MDP1, SAT1, BRWD1, DDX19A, SYNGR4, GEMIN5, ACBD6, TNFRSF12A, MIR4690, DDX18, PEX6, PAQR4, PRKCSH, INTS6L, PALB2, CHST11, SF3B3, SPI1, DNAJC11, NOL6, FURIN, SNRNP25, SMG7-AS1, ZNF280C, ZCCHC9,
PTDSS2, HEATR1, CD68, HDDC2, ARL6IP5, RBMXL1, BABAM2, BTF3, HADH, ACSF3, EZH2, GUSB, CUX1, CBLL1, MRPL38, ARF6, EGFL7, MT2A, PTMA, HCG11, MYSM1, RNFT2, RNF166, RNU11, PFDN5,
MRPS7, FLT3LG, TCF7L2, ZC3HC1, FCHO2, DRC10, MAPK1IP1L, ETFDH, BRMS1, STAU1, MORF4L2, SERTAD1, ZNF394, SSBP1, CCDC88A, HOOK2, RAB5B, FBXO48, MCAT, POLE2, TNFRSF19, ZNF417, PTMS, TDP1, ECD,
FRG1, UBE2L3, CREB3, MILIP, CYP3A5, ABCA5, SGF29, FOXRED1, UBE2B, STX18, H3C12, USPL1, H4C8, LMBR1L, MIR3178, RPL29, ITFG2, ZCCHC8, CNOT7, GPR108, ATP1A1, ZNF133, NOL9, MIEF2, MOSPD1,
BAG2, LANCL2, TMEM203, RINT1, CPSF6, YTHDF2, RNF181, THRB, SWT1, RNF121, NOM1, NRSN2, RAB1A, NCOR1, MPHOSPH6, ZNF799, ATG13, NTMT1, CDK11B, TCTN3, ATP6V0A2, TRIM11, NMT1, ZNF669, WBP2,
CDC26, PPARGC1B, FTH1, PSMA7, IPO7, GYPC, MIR648, BAZ2B, SSRP1, GTPBP4, ZC3HAV1, DGUOK, KLHL7, TRMT2A, HNRNPC, AGPAT5, ZBTB17, GNB1, FOSB, ALKBH2, SMARCD2, BTK, PRDX2, ZNF180, ABCA7,
SHCBP1, FAM8A1, MAML3, TRAM1, USE1, SNORA57, LAMP1, FAM133B, CES3, STAR, CAHM, TIMM17B, GTF2E2, DCAF11, LDB1, ERMN, SCARB2, RFC1, TPST1, RNASEH2B, RTN4, GFER, DEFB133, ALPK1, MIMS1,
MEF2A, BDP1, BLZF1, PIN1, NSUN3, NUP62, MRPL46, VPS13D, NADK2, CDC6, SNX17, CMPK1, LRRFIP2, MYO18B, ZNF428, MIR4453HG, GSTM2, JAG1, MRPS35, DCAF12, SERPINB9, ABHD13, GCKR, RNF168, NNT,
NPAT, DOLK, DHRS13, MYB, DPH7, ZNF430, USP2, B4GALT7, ZNF317, ZNF490, RPL22, UNC79, GARRE1, CTNNB1, BDH2, HSPA14, PICALM, HMGXB3, TMEM231, MIR4519, ADPRS, ZNF398, PPIL4, SFXN1, FNBP4,
HNRNPA1L2, FIG4, EFTUD2, SPATA20, MIR3928, SNHG10, EI24, ALG9, ESS2, STAT6, HNRNPLL, TAF9, THAP9, SARNP, KIF18A, ADGRF3, CHD8, OPN3, GATAD1, BST2, TGOLN2, H2AC25, KIF11, ATP5MK, CDC25C,
MRPL16, ZNF714, GRN, ALDH1B1, LENG1, CTNND1, NEMP2, DIS3L, CSRNP2, IPO8, PRPF6, RPL36A-HNRNPH2, BEX4, COPG2, AHI1-DT, DSE, SMARCA5, EME2, HMGCL, TTC4, HLA-E, CALR3, PAFAH1B3, MMAA, STARD10,
KANK3, TRIM37, ZNF300, CDC42SE1, EEF1A1, NUDCD1, POM121, S100A13, DDOST, GUK1, COMTD1, BACH2, CUL4A, TM9SF2, CLASP2, RPL36A, TMBIM6, POR, TSPYL1, NFKBIZ, COQ7, SLC37A3, SVOP, SRGN, SNX19,
LDLR, SNX1, ZNF564, REV3L, TFAP4, SEPHS2, TNPO1, DOCK4, CCDC163, JARID2, CEP152, STAG3L4, CLASRP, MCM6, PSMD13, ARL16, SPPL2A, U2SURP, LRRC8C-DT, CROT, WDTC1, WASHC3, GTF3C2, SMCHD1, ZNF335,
CHD6, BPNT1, DNMT1, ID1, VPS72, GABPB1-IT1, ACYP2, FOSL1, KDM8, TFRC, SEPTIN6, NDOR1, CEP295, ZNF565, MPZL1, WDR70, ENDOD1, PEX19, PPP2R5B, FOS, PIR, EDC3, HMG20A, LINC00115, SPTAN1,
MAGOH, MYL6B, ORMDL3, MGST2, CHCHD5, UCHL5, GALM, TTLL7, HOXB2, ZNF554, CYB5D2, QPRT, MELK, ABCA17P, UBE3A, ZBTB26, SELENOW, IER2, H2BC8, BAK1, GALNT5, CLCN6, GALK2, ZKSCAN3, SDAD1,
ATF7IP2, TRIB1, SPATS2, LIG4, SRRM3, GFI1B, CRY1, MTMR2, GAL3ST4, CD3D, ZSCAN32, E2F7, PSMA1, ZRANB2, MED4, PTK2B, MRPL44, XTBD1, RBM8A, SCNM1, DGCR6, ZNF696, APLNR, IKBKB, LIPT1,
HPS3, FRYL, E2F3, CEP85L, PET117, MICU1, KDM3B, NAPG, TOR1B, ZNF175, NRBP2, ME1, SLC16A1, ZNF512, KAT2B, PNPLA4, RAD51B, RIF1, ZNF555, NUDT6, EIF2AK4, MRPS18C, ATG5, RRS1, IRAK4,
JMJD4, RER1, MLH1, CIP2A, SFSWAP, OBI1, TOR1A, FBXO22, MAGEA12, RSF1, SRPRA, NDUFS8, KIAA0232, UBE3D, PWP1, REEP3, ERF, GPR180, ZNF546, TLR5, MARCHF3, TSEN54, FUS, GBF1, BUD13,
SEM1, MMS19, RUBCN, TTC32, ZNF239, RAB30, GALT, DIAPH3, CARD11, VPS13B, ZNF443, HCG25, CPZ, ANKRD27, PTENP1, SPECC1, ULK1, CEP290, MBTPS2, ARPC3, FKBP14, TBC1D22B, USP3, ZFYVE16, GTF3C3,
OSBPL3, HOXC9, MRPL10, ZC3H15, SMARCA2, POLD3, PTPRM, CENPQ, KIAA1586, SPC24, ATP6V0B, IKZF1, NCKAP1, NSRP1, E2F6, FAM47E, ARFGAP1, HSPH1, DMAC2, ZNF823, UBA5, PLCL1, NDUFA2, KIAA1143, STRIP2,
GNG3, VPS8, MAT2B, CCDC159, SNORD54, CAMLG, PTPN9, HSPE1, FAM149B1, MICAL1, KRR1, KANSL3, HNRNPA0, ALDOA, LRRC14, ASRGL1, SSNA1, ZNF800, PGPEP1, RPL13A, ZNF691, GDF2, CMC1, BLOC1S5, GPBP1L1,
SNRNP27, ABCC4, UQCRQ, GCHFR, ULK4, ZNF143, NECAP2, ARV1, CPSF2, MIR181A2HG, ECH1, SEC13, WDR27, POLM, MRPL45P2, ZNRF2P1, ELMO2, STX16, COX7B, CUL7, MTDH, SKIC3, ATG7, CEP68, YTHDC2,
INTS5, KLHL18, JUN, OLA1, FIBP, DRAM1, GTPBP3, FANCI, HUS1, AQR, DGCR6L, MPI, NEK1, DNLZ, TMOD4, GADD45GIP1, PRKN, HELB, KRT10, NME7, AFG1L, RBMS2, DNAJB1, MED18, MIR4256,
TXNDC2, RPPH1, HNRNPUL1, PRP4K, FKBP3, BEND3, CAMTA2, SEPTIN11, BRIX1, SRSF9, LCP1, COPE, SCAP, SEC16A, CLPB, SYNRG, IQCH, DNAJC19, SYMPK, MIR4435-2, DENND1B, B4GALNT1, ATP5MC3, LAMTOR2, ATP5MC1,
HMOX2, TROAP, ZSCAN21, PTTG1, PHF21A, AUP1, CLPP, SF3A3, FKBPL, ALG10, POLR3GL, ZNF444, TUT1, ZNF460, SNHG4, ZNF282, INTS12, SLC9B2, RABGGTA, MRPL12, EDC4, OGG1, EIF1AD, PABPC1, AGO1,
NKIRAS1, TSLIG3B, TRIOBP, ZSWIM7, AARS1, MAP1LC3B, CEP170, KIF9, COX7A2, NAF1, POLR2A, PXMP4, H2BC18, METTL8, NMNAT1, FAF1, CUEDC2, LPGAT1, RBM48, PSMA3-AS1, HPD, PSMD3, G2E3, CAVIN2, EIF2B1,
IFI35, SLC35A3, NSMCE1, GOT2, TPD52L1, HIBCH, GCN1, TXNL1, DIMT1, SBDSP1, EMG1, UBE2D3, NOTCH2NLA, RPL36, GPALPP1, IPO9, DSTYK, PRR11, UBE2Z, CPSF1, DRAP1, TPK1, ATN1, PRR7, TMEM167B,
NSMCE4A, BCAP29, KRT19, ACTL6B, CSTB, FAM199X, CREM, PTCD1, HIF1AN, KLHL20, SPRYD4, IMP3, ZC3H13, KAZALD1, ARHGAP1, DNAJC17, CMPK2, BIRC2, ZNF184, SNHG8, ZNF280D, MRS2, SCRN2, GPN2, KAT8,
YIF1A, CHERP, BLTP3A, FDX1, ZKSCAN1, IQCB1, CNN1, PLAGL2, SAGE1, ATP2A2, SPRY4, ZC3H4, MNX1, ARMC7, HAGH, RNU4ATAC, RAD54L, TEFM, KBTBD6, U2AF1L4, CDC42EP3, NFS1, MIR3655, SP2, TFPT,
TMT1A, MRPL20, RHOC, CORO1B, SPG11, CYB5R4, SLC39A6, RPL34, RECQL4, NOB1, KPNA6, PRPF18, SLC25A13, KIF23, MIEN1, ZNF251, ANKRD31, XRCC3, PBLD, PGK1, MTREX, RCHY1, UEVLD, REPS1, TMEM167A,
FANCE, ZNF700, MFSD12, TAF1A, F8, EFCAB7, RPIA, NDST2, JUNB, YBEY, ZNF695, ZNF587, GSTCD, SEMA7A, CWF19L1, PGD, ZBTB40, PDE12, FBXW8, ZNF749, NR2C1, ZNF678, PEX14, FBXW11, SRR,
CDK17, RNF25, MIR17, TPGS2, BCAT2, UPF2, STRADA, ZNF45, PRXL2B, DSCR4, TMF1, TMEM127, BIN3, TPX2, DDX20, MTERF4, SLC25A5-AS1, AFG2A, AGFG1, TEX10, ZNF627, ALS2, PABPC4, FCRLA, ANLN,
ZNF136, LDHB, SRRD, TCP1, RNASEL, ZBTB37, ABHD8, ANAPC2, ZNF501, B3GALT4, ING5, RNF7, PHF20, BLOC1S5-TXNDC5, ATP1A1-AS1, ADGRG7, ALDH4A1, CDK16, NECAP1, NIPBL, ZNF813, FER, HIRIP3, LETM1, WDR24,
CCT7, UBA2, TMEM161A, GP6, STX18-AS1, PSMB4, AP3M1, ZNF81, UBE2F-SCLY, XRCC2, SKA2, OR2L13, APOD, LRRC10, NOP56, SAXO2, KRT8, PRAME, KAT6A, SLC48A1, DPAGT1, TSC22D4, SDF4, TNNI3, PRIM1,
ZCCHC4, NIPAL3, CCT6B, TCEANC2, CCND1, SLC25A37, TMEM17, BMS1P4, FHOD1, ESPL1, OXNAD1, ASNS, USP30, FCGR2A, ZWILCH, ACY1, SAMD8, HOXB6, SIRT6, SEC14L1, THOC2, ACTR2, UNC50, AP4M1, PI4KA,
PIGG, RBM12B, SNRNP70, FXR2, PKM, NRBF2, GPR85, ZBTB43, SASS6, CCDC116, RFXANK, PSMD11, MID1IP1, MBLAC2, UBLCP1, GNPTG, NOSIP, GYG1, S100A11, PDCL, EIF3G, NFX1, ATF6, ZNF655, CCP110,
MIR4435-1, GTF2H3, ELOVL6, CCDC180, NUP54, EARS2, EPOR, P4HA1, ZNF746, MRPL39, FOXA3, KIF15, ECM1, PMM2, JUND, STAT1, VPS28, GINS3, TMCC2, EIF2B4, PDZD9, SOSTDC1, OSGIN2, UBE2F, SLC30A5,
STEAP1, CD69, TP53BP1, CDK11A, HES1, ZNF225, METTL2A, SP8, USP15, TMEM41A, HSPE1-MOB4, NUF2, INPP5B, DUS2, EDF1, DUS1L, MNT, TCF12, DHRS7, PDP2, NKIRAS2, UNC5B, BRCA1, HTT, CWC25,
THADA, ZBTB41, ST6GALNAC1, EEPD1, HDAC6, ZNF100, SHARPIN, PTPN11, HTATIP2, PCGF1, ZNF235, RAD1, TALDO1, UBE2L6, BLOC1S2, NTAQ1, MIR4515, YBX3, ZFAND6, ZNF83, TRAF4, SBDS, BTG1, CWC27, RPL5,
GK5, UGGT1, KLHDC4, FASN, CIAO1, BIRC5, MRPL37, KLHL27, FIGNL1, MTO1, LIPH, SPIDR, TAMM41, SURF6, SSBP4, COL4A6, NEK2, ZDHHC7, HNRNPH1, BMP10, TRIM21, POLR1H, IFT46, PRPF4, CSAG1,
DYNLT2B, NSMCE2, MAN1B1, ELP2, PGBD4, ATG16L1, SNRNP35, SLC4A2, COA3, RMRP, RNMT, GABARAP, CDC42BPG, PTPN23, SNX9, DNAJC18, ACTR6, COIL, TMEM135, BAIAP2, FAM162A, SRF, G0S2, FBXO31, YME1L1,
PCID2, LAMB2, ZNF215, RALB, MKNK2, SSB, SAMM50, DDX46, KEL, SLC5A3, TUFM, SNTB2, FAM120B, CHEK2, RPS19BP1, ADGRA2, NUDT22, KANSL2, BCKDHA, AKR1E2, CGRRF1, TRIAP1, CDC42, NUCB1, OGDH,
BTN3A3, GET4, TUBB2A, SYS1, NDUFS4, NDUFS3, SNRPE, NOC4L, BBS5, RBM3, CEBPZ, CERS5, KCTD18, KXD1, NOL7, POLE3, ELMOD3, FLVCR1, MRPS24, RPL13AP5, WDFY1, MRPL50, DET1, HCFC2, GRSF1,
URB2, ZNF614, FBXW5, RB1CC1, ZNF589, CPSF3, DIAPH1, MAP3K14, MYOT, KIF24, FLYWCH1, PSTPIP2, POLR1F, HEBP2, SLC9B1, RNF185, CRLF3, SPHK2, PKN3, NDUFA11, PTPMT1, ATR, KRAS, DUSP11, WDR75,
ZNF425, COG3, SNHG20, RSAD1, EP300, POT1, PCLAF, ZNF43, DNAJC24, GLI4, COX5A, GCLC, PAN2, MIR1538, STK11IP, TAB1, JOSD1, MCU, ZNF205, G6PD, SNX13, PHC3, CGGBP1, INO80D, SLC7A6OS,
CUL2, DMWD, SLC1A5, SNRPB, DNAJC28, RAB11FIP1, CYB5A, YTHDF3, INPP5E, RNF40, DLST, SLC9D1, GATC, FSBP, KBTBD8, FGFBP3, EXOC2, PLEKHF2, THOC1, DRG2, FABP5P3, ZBED8L, ZNF670, LRCH3, TLR10,
APH1A, HACL2, MRPS16, COX6A1, SCARNA13, CCDC167, IPO4, DPY19L1, ZUP1, RPS6KC1, RNF20, MAP3K20, GABPB2, LINC00200, FASTKD1, CLIC4, MNAT1, NDUFV1, AP1B1, TMEM184C, CNTD1, MARS1, FASTK, MRPS11, CD2BP2,
DENND6B, DUSP12, CCDC71L, KATNAL1, PTER, HMGXB4, TRPS1, LRRC59, PIBF1, PSAP, ZKSCAN8, POP7, RAP2B, NFYC, TMEM44, HSF2, ZNF271P, RPS26, YIPF3, GSTP1, PUS7L, MOB1B, CBX8, TVP23B, PPA2,
GADD45A, PMS2, CCNK, GOLGA1, THAP6, CITED2, TNPO3, ATG4B, HINT3, CPNE1, CSDE1, MIPEP, MAGT1, PRKRA, VPS25, RBM12, DRAM2, RAF1, OXR1, RAB2B, EDEM1, RWDD1, MLLT11, SHKBP1, AKR7A2,
NAA20, SLC35B3, XRCC4, SLC2A8, PCDHB5, DDA1, RPL39, IGHMBP2, MRPL22, PROSER1, STOML2, EFHD1, ZDHHC4, TATDN1, CUTC, ZNF92, RPS2, MIR1281, MAPK7, SCFD1, SMARCD3, MMP19, TBX1, ITGB1, BRAT1,
TMC7, PPBPP2, AQP8, DCK, ECPAS, NDUFB7, MIR4505, THSD1P1, SRPK1, IK, MBIP, NDUFB1, COG8, WASF1, MAU2, MOB3A, HDAC7, S1PR2, VMA12, RRP1B, EPC1, BTBD1, ASB3, LRGUK, PPP2R1A,
TCEA1, OSBPL6, ADSL, DCTN5, NAXD, UBASH3A, SYS1-DBNDD2, CNNM3, KDM5C, SFT2D3, ANAPC13, EMC3, ASCC3, MAP4K5, RASAL2, CYB5R5, GDE1, ZNF224, ARMC8, STK38L, CFAP43, ZNF830, PEMT, SLC30A6, KCTD9,
DDX51, TTC31, UBE2W, RNF125, PRECSIT, SAP30L-AS1, FBXL20, XXYLT1, CRISP3, TMEM116, MSH2, TRAPPC4, ACSM3, NDUFAF1, PHF6, MRPS31, METTL15, SNAPC3, PTGR2, PLPP6, KRABD3, C3AR1, VDAC3, CHPF2, HAT1,
EIF2B3, GBP2, ZNF681, CYP4V2, RFC3, SLC25A20, GPCPD1, SUMO3, CEP104, GLIPR1L2, CTU2, TBK1, VPS18, DCDC1, CLOCK, PPP1R14A, MTMR6, B4GALT3, MTF2, SNRPF, TIMM21, VBP1, EIF4E2, GPR160, MAGEF1,
KLHL2, ZNF649, DNAJB2, PPP3CC, RAB23, NSUN6, CCDC34, TMEM198, ULK3, RPS20, TES, CRYZL1, SINHCAF, ERO1B, TARS1, PROCR, ZKSCAN2, ROMO1, UBB, FAN1, ZNF670-ZNF695, NUP188, NCAPG2, TCHP, MATR3,
GOLIM4, GNAI3, ZNRD2, TAF1, CISD1, BCR, CLTB, ARFIP2, MAPK8IP1, MAML2, NPY1R, EXD3, EFL1, PRSS16, MXI1, VGF, FYB1, ADAM17, TNFAIP1, H4C3, MIR21, IFT172, NLE1, PDRG1, RPL26,
MIR1208, NUFIP1, RPS12, ZNF44, ZNF621, STK36, FADD, ZNF283, SECISBP2L, USP36, NAA80, SNHG11, ACP2, ABHD2, ANKZF1, TBC1D15, ABCD4, PYROXD1, PPP1CC, CNIH4, KYAT3, PDCD2, COG1, RGS16, TMEM14B,
R3HCC1, ABCA11P, PLS1, FIZ1, HGS, EIF3J, HIGD1A, RUNDC3A, POLR1C, MIPOL1, NR1H2, CIZ1, BNIP1, LEO1, ZMPSTE24, SSX2IP, LRRC56, PLPBP, ANXA2, GYPE, CCDC85B, STAMBP, NDUFB9, CCDC8, CCDC57,
RNF216P1, ADIPOR1, CEP43, ENTPD3-AS1, SAC3D1, PPP1R12A, H2AC4, EIF4A2, ARL8B, IPO13, CCNYL1, FSCN1, LRRC8D, NELFB, USP6NL, DYNLT2, ZNF766, H3C7, SGO1, CEP85, CFL1, UTP14A, CHD9, ANGEL1, ST20,
NT5C2, LBR, TAF1C, STX16-NPEPL1, CALM1, NUDT9, MIR4706
